Organism: Sus scrofa
Source: Gene Ontology annotations
Aspect: biological process
Evidence codes: IEA electronic annotation

Genes annotated directly (2):
- EDNRA (endothelin receptor type A): involved in, IEA
- EDN1 (endothelin 1): involved in, IEA

GO term: cellular response to human chorionic gonadotropin stimulus
Any process that results in a change in state or activity of a cell (in terms of movement, secretion, enzyme production, gene expression, etc.) as a result of a human chorionic gonadotropin stimulus.
Identifier: GO:0044751
Synonyms: cellular response to human chorionic gonadotrophin stimulus
Parent terms: is a response to human chorionic gonadotropin; is a cellular response to gonadotropin stimulus
